# HCC1954-breast

Organism: Homo sapiens
Source: Enrichr library Achilles fitness
Set type: genes whose shRNA knockdown changes the fitness of a cancer cell line more than in other lines
Resource: http://www.broadinstitute.org/achilles

Fitness increased (199):
ABHD16A, ACACA, ACKR5, ADAMTS1, ADAMTSL4, ADGRE3, AFF1, AGAP3, AP3S2, ARNT, ARPIN-AP3S2, ARSF, ASNS, ATP1A3, BMP7, BNC2, BPTF, BRWD1, CACNA2D4, CALML5, CBLL1, CBR3, CD84, CDC42, CDKL1,
CDKN1C, CENPF, CLCA2, CLNK, CLSTN2, CYBA, CYP26A1, DAP, DDX3X, DEPP1, DGKA, DIO2, DMRT1, DNAJC7, DPM1, EFEMP1, EFHC1, EFNA3, EGFL6, EGFL7, EIF3E, ELAVL1, EML2, ENC1, ENPP5,
EPHA5, ERBIN, ERCC8, ETV6, FBH1, FBXL5, FBXO24, FBXW7, FFAR2, FGFR3, FOXA1, GALNT6, GALNTL5, GNA11, GPR143, GRIA4, GUK1, GUSBP1, H2AC17, H3C1, HAAO, HARS1, HCN1, HES6, HNF4G,
HNRNPA1, HNRNPA1L2, HNRNPA1P10, HNRNPH3, HRH2, HUWE1, ICAM4, IKBKB, INSRR, IRF6, ITPKA, KCNJ15, KDM4E, KPNA3, LEO1, LIMK2, LPAR2, LPAR4, LRP11, LRRFIP1, LTK, LYRM7, MAP3K21, MDK, METTL14,
MFHAS1, MICAL2, MRGPRF, MS4A6E, MS4A7, MTMR14, MXI1, MYO1A, NAPSA, NCBP1, NCLN, NES, NFKBIB, NRIP3, NTSR2, NUAK1, OR13A1, OR2H1, OR2L13, OR3A1, OR51F2, OTUD7B, PAQR5, PARP10, PAWR,
PCYOX1, PDE6D, PHACTR4, PHF1, PKD2, POLE, POLR2K, POU4F3, PREX1, PSAP, PSMB5, PSTPIP2, PTPRCAP, RAB1B, RABIF, RAF1, RANBP9, RBM47, RET, RGS18, RHOA, RNASE8, ROCK1, RPH3A, S100A13,
SCRT1, SEC22C, SEC24D, SEMA5A, SLA2, SLC17A7, SLC26A6, SLC37A1, SRSF2, SSBP4, ST8SIA2, STEAP3, STRN, STX19, TAF2, TAF4, TAF8, TAS2R5, TBC1D8, TCEA1, TCF3, TCN2, TGFBR3, TIAM1, TPM2,
TRAF3, TRPC4, TRPM3, TXNDC15, UBE2I, UBE2J1, UGT1A1, UGT1A5, UGT1A7, ULBP3, UTRN, VAMP7, VHLL, ZBTB40, ZCCHC3, ZMYND11, ZNF141, ZNF227, ZNF345, ZNF417, ZNF513, ZNF563, ZNF619, ZNRF2

Fitness decreased (145):
- ACTB (actin beta)
- ACVR2B (activin A receptor type 2B)
- ADSL (adenylosuccinate lyase)
- ALDH9A1 (aldehyde dehydrogenase 9 family member A1)
- AMD1 (adenosylmethionine decarboxylase 1)
- ANXA8 (annexin A8)
- ANXA8L1 (annexin A8 like 1)
- ARHGEF4 (Rho guanine nucleotide exchange factor 4)
- ASMTL (acetylserotonin O-methyltransferase like)
- ATIC (5-aminoimidazole-4-carboxamide ribonucleotide formyltransferase/IMP cyclohydrolase)
- ATN1 (atrophin 1)
- ATP6V1B2 (ATPase H+ transporting V1 subunit B2)
- BAZ1B (bromodomain adjacent to zinc finger domain 1B)
- BRSK2 (BR serine/threonine kinase 2)
- CAPZB (capping actin protein of muscle Z-line subunit beta)
- CARD14 (caspase recruitment domain family member 14)
- CCT6A (chaperonin containing TCP1 subunit 6A)
- CDC40 (cell division cycle 40)
- CDK4 (cyclin dependent kinase 4)
- CDKL4 (cyclin dependent kinase like 4)
- CNKSR2 (connector enhancer of kinase suppressor of Ras 2)
- CTNNBL1 (catenin beta like 1)
- CTR9 (CTR9 component of Paf1/RNA polymerase II complex)
- CYB561 (cytochrome b561)
- DAG1 (dystroglycan 1)
- DARS1 (aspartyl-tRNA synthetase 1)
- DEGS1 (delta 4-desaturase, sphingolipid 1)
- DLX3 (distal-less homeobox 3)
- DPP8 (dipeptidyl peptidase 8)
- EBNA1BP2 (EBNA1 binding protein 2)
- EEF1A1 (eukaryotic translation elongation factor 1 alpha 1)
- EFTUD2 (elongation factor Tu GTP binding domain containing 2)
- EIF3G (eukaryotic translation initiation factor 3 subunit G)
- EIF3I (eukaryotic translation initiation factor 3 subunit I)
- FOXD3 (forkhead box D3)
- FUBP1 (far upstream element binding protein 1)
- FZD8 (frizzled class receptor 8)
- GJA3 (gap junction protein alpha 3)
- GLP2R (glucagon like peptide 2 receptor)
- GNGT2 (G protein subunit gamma transducin 2)
- GPN3 (GPN-loop GTPase 3)
- GRK2 (G protein-coupled receptor kinase 2)
- GRM8 (glutamate metabotropic receptor 8)
- GTPBP1 (GTP binding protein 1)
- GTSE1 (G2 and S-phase expressed 1)
- HAUS1 (HAUS augmin like complex subunit 1)
- HCFC2 (host cell factor C2)
- HELLS (helicase, lymphoid specific)
- HMGB1 (high mobility group box 1)
- HOXA9 (homeobox A9)
- HSDL2 (hydroxysteroid dehydrogenase like 2)
- IFT27 (intraflagellar transport 27)
- IL25 (interleukin 25)
- IMPDH2 (inosine monophosphate dehydrogenase 2)
- IREB2 (iron responsive element binding protein 2)
- IRF2BP2 (interferon regulatory factor 2 binding protein 2)
- ISY1 (ISY1 spliceosome associated protein)
- ISY1-RAB43 (ISY1-RAB43 readthrough)
- ITGAV (integrin subunit alpha V)
- JMJD7-PLA2G4B (JMJD7-PLA2G4B readthrough)
- KATNB1 (katanin regulatory subunit B1)
- LARS1 (leucyl-tRNA synthetase 1)
- LONP1 (lon peptidase 1, mitochondrial)
- MCM2 (minichromosome maintenance complex component 2)
- MED1 (mediator complex subunit 1)
- MTHFD1 (methylenetetrahydrofolate dehydrogenase, cyclohydrolase and formyltetrahydrofolate synthetase 1)
- MUCL3 (mucin like 3)
- MYBBP1A (MYB binding protein 1a)
- NAA15 (N-alpha-acetyltransferase 15, NatA auxiliary subunit)
- NAPG (NSF attachment protein gamma)
- NEDD8 (NEDD8 ubiquitin like modifier)
- NFRKB (nuclear factor related to kappaB binding protein)
- NPM1 (nucleophosmin 1)
- NTRK1 (neurotrophic receptor tyrosine kinase 1)
- NUMBL (NUMB like endocytic adaptor protein)
- PAFAH1B1 (platelet activating factor acetylhydrolase 1b regulatory subunit 1)
- PAK1IP1 (PAK1 interacting protein 1)
- PEBP4 (phosphatidylethanolamine binding protein 4)
- PIP5K1C (phosphatidylinositol-4-phosphate 5-kinase type 1 gamma)
- PLA2G4B (phospholipase A2 group IVB)
- PON2 (paraoxonase 2)
- POP5 (POP5 ribonuclease P/MRP subunit)
- PPP1R12A (protein phosphatase 1 regulatory subunit 12A)
- PPP2CA (protein phosphatase 2 catalytic subunit alpha)
- PPP2R2D (protein phosphatase 2 regulatory subunit Bdelta)
- PRDM2 (PR/SET domain 2)
- PRMT6 (protein arginine methyltransferase 6)
- PRPF38A (pre-mRNA processing factor 38A)
- PSMA4 (proteasome 20S subunit alpha 4)
- PSMA7 (proteasome 20S subunit alpha 7)
- PSMA8 (proteasome 20S subunit alpha 8)
- PSMB3 (proteasome 20S subunit beta 3)
- PSMC4 (proteasome 26S subunit, ATPase 4)
- PSMD13 (proteasome 26S subunit, non-ATPase 13)
- PTEN (phosphatase and tensin homolog)
- PTGDS (prostaglandin D2 synthase)
- PTGER3 (prostaglandin E receptor 3)
- PTPRF (protein tyrosine phosphatase receptor type F)
- RAB19 (RAB19, member RAS oncogene family)
- RAB31 (RAB31, member RAS oncogene family)
- RAC1 (Rac family small GTPase 1)
- RBM22 (RNA binding motif protein 22)
- RBM39 (RNA binding motif protein 39)
- RETSAT (retinol saturase)
- RNASE4 (ribonuclease A family member 4)
- RNF34 (ring finger protein 34)
- RNF40 (ring finger protein 40)
- RPS15 (ribosomal protein S15)
- RPS25 (ribosomal protein S25)
- SCN11A (sodium voltage-gated channel alpha subunit 11)
- SF3A2 (splicing factor 3a subunit 2)
- SF3B1 (splicing factor 3b subunit 1)
- SLC25A12 (solute carrier family 25 member 12)
- SMC1A (structural maintenance of chromosomes 1A)
- SMU1 (SMU1 DNA replication regulator and spliceosomal factor)
- SNRPB2 (small nuclear ribonucleoprotein polypeptide B2)
- SNRPF (small nuclear ribonucleoprotein polypeptide F)
- SNW1 (SNW domain containing 1)
- SRCAP (Snf2 related CREBBP activator protein)
- SRP9 (signal recognition particle 9)
- SSX1 (SSX family member 1)
- SUB1 (SUB1 regulator of transcription)
- SUPV3L1 (Suv3 like RNA helicase)
- SYTL2 (synaptotagmin like 2)
- TAL1 (TAL bHLH transcription factor 1, erythroid differentiation factor)
- TFAP2C (transcription factor AP-2 gamma)
- TFRC (transferrin receptor)
- TGIF1 (TGFB induced factor homeobox 1)
- TMX3 (thioredoxin related transmembrane protein 3)
- TRIM26 (tripartite motif containing 26)
- TSG101 (tumor susceptibility 101)
- TSHZ1 (teashirt zinc finger homeobox 1)
- UBC (ubiquitin C)
- UGP2 (UDP-glucose pyrophosphorylase 2)
- USP10 (ubiquitin specific peptidase 10)
- VPS28 (VPS28 subunit of ESCRT-I)
- WARS1 (tryptophanyl-tRNA synthetase 1)
- WBP11 (WW domain binding protein 11)
- WDR18 (WD repeat domain 18)
- WFDC10B (WAP four-disulfide core domain 10B)
- WWP2 (WW domain containing E3 ubiquitin protein ligase 2)
- ZNF146 (zinc finger protein 146)
- ZNF200 (zinc finger protein 200)
- ZNF420 (zinc finger protein 420)
- ZNF585A (zinc finger protein 585A)
